ZNF502 (zinc finger protein 502)
Homo sapiens, ChEA3 tissue library, urinary

Content: genes co-expressed with the factor in samples of this tissue

Co-expressed genes (300):
ZNF501, PJVK, PDCL3P4, RPS15AP10, KCNMB2, RP11-562I5.1, FCF1P7, AXDND1, ATP6V0E1P2, FTOP1, MTND5P16, HSPE1P13, RPL21P32, RP11-731J8.1, AC069063.2, PPIG, LRRC39, RP11-157F20.1, MTCO1P46, RP11-311B14.1, RP11-142L1.3, AC019070.1, RP11-365D23.4, GTF2A1L, GDI2P2,
CATSPERT, RP11-382D8.3, RP11-453E17.4, NDUFB4P1, TMPRSS11CP, LYG2, RP11-588L15.1, RP4-700A9.1, RP11-488L18.6, RP11-537E18.1, MTND2P23, RP11-390G14.1, PABPC1P7, AC140076.1, ELOCP19, TBCAP3, RPL17P17, RP11-4K3__A.3, RP11-568K15.2, MTND5P25, NPM1P39, HNRNPDLP2, RP4-635A23.4, AC008074.5, LAMTOR5P1,
CBX5P1, YBX1P3, ZBBX, AC006994.1, AC006335.11, EEF1B2P7, PTGES3P2, RP11-580P21.1, MORF4L1P1, MTND4P23, AC097721.1, RP11-334A14.2, RP11-529H22.1, NDUFAF4P4, AC068724.1, RP1-206D15.5, RP11-568G11.4, AC074367.1, GMCL1P2, RP11-102M11.1, HSPA8P19, RP11-392O18.2, RP11-359I18.1, VPS26AP1, RP11-55C6.1,
SERBP1P5, FTH1P20, RP11-225N10.3, MAP10, MSTN, MTND2P14, AC108868.3, SOHLH2, CIR1P2, RP11-592P9.3, ALMS1P1, SETP12, VPS26BP1, PPP1R8P1, AC104058.1, AC066615.1, RPL31P20, TRIM60P14, AC006994.3, REST, RP11-341N2.5, RP11-537I16.2, RP11-366M4.11, GAPDHP49, DPRXP1,
TAFA1, DUTP1, MTATP8P1, GAPDHP27, RP11-386I14.3, RP11-780M14.1, NDUFAF4P3, RP11-420C9.1, TXNP6, KLHL2P1, EEF1A1P32, HMGN1P8, GAPDHP39, TIGD4, LRRFIP1P1, MRPL57P3, RPL21P23, MIX23P3, RPL12P20, RP11-330C7.3, RP11-690I21.1, RP11-272L13.4, HSPA8P18, RP11-739N20.3, FAM204BP,
EIF2S2P2, COPS8P2, PTPN2P1, RP11-134N8.2, GBP7, RP11-271C24.3, RP11-320P11.1, RPL5P4, RP11-333E13.2, AC006427.2, CALR4P, MTAPP2, RP11-203F10.6, AC009302.2, RP11-50D9.4, NAP1L4P1, RP11-384A12.1, HSPE1P25, RP11-478C1.8, AC104651.3, RP11-231E6.3, RP11-641C17.2, RP11-545A16.3, PDC, PRSS42P,
AC018892.3, RP11-551G24.2, RP11-182I10.1, FCF1P2, PTTG2, HSPE1P19, EEF1B2P8, AC018463.4, AC073410.1, DNAJC19P5, AC090960.1, EIF2S2P5, MTND3P10, RP11-182I10.2, AC007256.5, NPM1P41, RPSAP16, RP4-657E11.10, GAPDHP33, TPM3P7, TRAM1L1, RAD51AP1P1, AGGF1P3, RP11-296O14.2, RP11-211A18.2,
RPL7P17, AGGF1P10, SNHG28, CRYGS, PABPC1P1, RPL6P2, AC016577.1, MYOZ2, RP5-966M1.7, BANF1P4, C3orf49, RP5-1056L3.3, CDKL2, PLSCR2, HTR5BP, MTND4LP13, MTND2P29, RLIMP2, CFAP210, TBCAP2, STAM2, RPL23AP30, EFCAB7, RP11-1008M1.1, AC016909.2,
SUMO1P2, RP11-430L17.1, HNRNPA1P66, CATSPERE, RP11-206F17.2, SETP10, RP11-315D13.1, RP11-293K19.1, TTC32, CH17-13I23.1, FCF1P8, RP5-837O21.2, AC019097.7, KATNBL1P2, DEFB122, RP11-378J18.6, PP2D1, AC008171.1, RP11-641C17.4, RP11-201O14.1, TDRD5, UBE2V1P2, RPL23AP40, RP11-775J23.2, MTND4P26,
GS1-304P7.2, MTATP6P22, RPS20P15, ANXA2P1, RP11-341G5.2, AC007919.19, FREM3, GAPDHP32, TRIM42, HNRNPA1P39, RP11-255E6.5, GOLGB1, RPS26P15, RPL23AP17, RP1-308E4.1, RP11-218C23.1, CETN4P, AC023271.1, RP11-20I20.1, RP11-802O23.4, RP11-216N14.7, RP4-635A23.3, AC009237.2, NPM1P29, EPM2AIP1,
HMGB3P14, RPL7L1P9, WDR82P1, AC073069.2, AC073052.1, AL356289.1, SLC2A3P2, AC012065.5, RP4-566D2.1, RP11-312B8.2, PRDX3P4, AK2P2, C1GALT1C1L, LRRC53, ABCG5, RP11-301G23.1, LRRC66, LTV1P1, RP11-767N6.2, RPL23AP36, RP11-624D20.1, MTND1P34, HMGB3P9, RP11-211A18.1, RP1-224A6.8,
FTH1P3, GCC2, TSEN15P2, SGO1P1, AC007016.3, RP11-445J14.1, RP11-301M17.2, NDUFB1P2, ASB17, MICOS10P4, CIAO2AP2, TRMT13, METTL18, TMED11P, CFAP57, RP11-744O11.2, FABP7P1, RP11-144C15.2, CTB-179I1.3, LDHAP2, TSGA10, RP4-635E18.9, SPDYA, RP11-557J10.3, MTATP6P26
